Gad1
Mus musculus, miEAA, TransmiR Transcription factors precursor

microRNAs (11):
- mmu-mir-3473d
- mmu-mir-7059
- mmu-mir-12188
- mmu-mir-8115
- mmu-mir-7058
- mmu-mir-6977
- mmu-mir-3083b
- mmu-mir-5620
- mmu-mir-5619
- mmu-mir-140
- mmu-mir-324
